microRNA set: positive regulation of nitric oxide metabolic process
Species: Mus musculus
Database: miEAA, miRPathDB GO Biological process mature

microRNAs (1):
- mmu-miR-133b-3p
